Disease: Specific language impairment
Organism: Homo sapiens
Source: DisGeNET, all sources
Class: Disease or Syndrome
UMLS: C0454651

Score 0.3 or more (1):
FOXP2

Score 0.1 to 0.3 (5):
HLCS, RBFOX2, LINC00588, INIP, CCDC136

Score below 0.1, mostly text-mined (28):
- CNTNAP2 (contactin associated protein 2)
- SHC2 (SHC adaptor protein 2)
- CMIP (c-Maf inducing protein)
- SLI1 (Specific language impairment QTL, 1)
- NRXN1 (neurexin 1)
- ATP2C2 (ATPase secretory pathway Ca2+ transporting 2)
- SLI2 (Specific language impairment QTL, 2)
- BDNF (brain derived neurotrophic factor)
- BMP1 (bone morphogenetic protein 1)
- CALM1 (calmodulin 1)
- CALM2 (calmodulin 2)
- CALM3 (calmodulin 3)
- KRIT1 (KRIT1 ankyrin repeat containing)
- DLD (dihydrolipoamide dehydrogenase)
- ELK3 (ETS transcription factor ELK3)
- IL13 (interleukin 13)
- SYN1 (synapsin I)
- CASK (calcium/calmodulin dependent serine protein kinase)
- ZNF277 (zinc finger protein 277)
- UBR4 (ubiquitin protein ligase E3 component n-recognin 4)
- FOXP1 (forkhead box P1)
- NAGPA (N-acetylglucosamine-1-phosphodiester alpha-N-acetylglucosaminidase)
- CAMKMT (calmodulin-lysine N-methyltransferase)
- EBPL (EBP like)
- ARHGEF39 (Rho guanine nucleotide exchange factor 39)
- NFXL1 (nuclear transcription factor, X-box binding like 1)
- ARLN (allregulin)
- SLI3 (Specific language impairment QTL, 3)
